Organism: Arabidopsis thaliana
Source: Gene Ontology annotations
Aspect: molecular function
Evidence codes: IDA direct assay

Genes annotated directly (3):
- UMAMIT29 (nodulin MtN21 /EamA-like transporter family protein): enables, IDA PMID:38177662
- UMAMIT30 (nodulin MtN21 /EamA-like transporter family protein): enables, IDA PMID:38177662
- UMAMIT31 (nodulin MtN21 /EamA-like transporter family protein): enables, IDA PMID:38177662

Further genes annotated to more specific terms (2):
GTR1, GTR2

GO term: glucosinolate transmembrane transporter activity
Enables the transfer of a glucosinolate across a membrane.
Identifier: GO:0141165
Parent terms: is a carbohydrate derivative transmembrane transporter activity; is a sulfur compound transmembrane transporter activity
Child terms with annotated genes: glucosinolate:proton symporter activity (2)
